Gene set: BIOCARTA_MAL_PATHWAY
Species: Homo sapiens
Database: MSigDB 2026.2.Hs, BioCarta pathways
Description: Role of MAL in Rho-Mediated Activation of SRF. Serum response factor (SRF) is a transcription factor, which binds to a serum response element (SRE) associated with a variety of genes including (i)immediate early genes such as c-fos, fosB, junB, egr-1 and -2, (ii)neuronal genes such as nurr1 and nur77, and (iii)muscle genes such as actins and myosins. By regulating expression of these genes, SRF controls cell growth and differentiation, neuronal transmission as well as muscle development and function. SRF can be activated by serum, lysophosphatidic acid (LPA), lipopolysaccharide (LPS), 12-O-tetradecanoylphorbol-13-acetate (TPA), cytokines, tumor necrosis factor-alpha (TNFalpha), agents that increase intracellular Ca2+, T-cell virus1 activator protein, hepatitis B virus activator proteins pX, activated oncogenes and protooncogenes and extracellular stimuli such as antioxidant and UV light. In serum-starved cells, MAL is predominantly cytoplasmic where it is sequestered by actin monomers. Upon serum stimulation, Rho becomes active and, through its interaction with ROCK and mDia1, causes an accumulation of F-actin and a commensurate decrease in the level of G-actin. As a consequence, MAL is no longer sequestered and is free to translocate to the nucleus where it associates with SRF and activates SRE-mediated gene expression.

Members (19):
MAPK1, MAP2K1, SRF, ACTA1, MAP3K1, HRAS, CDC42, DIAPH1, MAPK3, MAPK8, LIMK1, ROCK1, MAP2K2, RAF1, MAL, RAC1, HNF1A, MAP4K2, RHOA
